Gene list: PMC5838208-12539 2018 285 MOESM1 ESM.xlsx-TSS regions-Extreme High Up Methylated TSS Regions
Species: Homo sapiens
Database: Enrichr library Rummagene signatures
Study: PMC5838208
Set type: gene sets mined from supplementary tables of open-access papers
Resource: https://rummagene.com/

Labelled up (27):
- ACOX2 (acyl-CoA oxidase 2)
- ALDH1A1 (aldehyde dehydrogenase 1 family member A1)
- ALOX15B (arachidonate 15-lipoxygenase type B)
- CASP12 (caspase 12 (gene/pseudogene))
- CCDC81 (coiled-coil domain containing 81)
- CFAP44 (cilia and flagella associated protein 44)
- CMYA5 (cardiomyopathy associated 5)
- CRHBP (corticotropin releasing hormone binding protein)
- CYP26C1 (cytochrome P450 family 26 subfamily C member 1)
- DHX32 (DEAH-box helicase 32 (putative))
- FGF7 (fibroblast growth factor 7)
- HORMAD2 (HORMA domain containing 2)
- HTRA4 (HtrA serine peptidase 4)
- KRTCAP3 (keratinocyte associated protein 3)
- MFSD6L (major facilitator superfamily domain containing 6 like)
- MTMR7 (myotubularin related protein 7)
- MYCT1 (MYC target 1)
- OXT (oxytocin/neurophysin I prepropeptide)
- PCDHGA6 (protocadherin gamma subfamily A, 6)
- RHCE (Rh blood group CcEe antigens)
- RHD (Rh blood group D antigen)
- RSPH10B (radial spoke head 10 homolog B)
- RSPH10B2 (radial spoke head 10 homolog B2)
- SCG5 (secretogranin V)
- SIAH3 (siah E3 ubiquitin protein ligase family member 3)
- SLC38A4 (solute carrier family 38 member 4)
- SPACA1 (sperm acrosome associated 1)
